ICD10:D5
Homo sapiens, DISEASES (Jensen lab), knowledge channel; confidence from 1 to 5

Genes annotated directly: confidence 5, MedlinePlus (8):
HBA1, ATRX, AMN, TCN2, HBB, EPB42, HBA2, CUBN

Genes annotated directly: confidence 4, UniProtKB-KW (15):
ACSL4, AMMECR1, C1GALT1C1, C3, CD46, CFB, CFH, CFHR1, CFHR3, CFHR5, CFI, DGKE, EPB41, KCNE5, THBD

Genes annotated directly: confidence 5, MedlinePlus | confidence 4, UniProtKB-KW (4):
- SLC4A1 (solute carrier family 4 member 1 (Diego blood group))
- SPTB (spectrin beta, erythrocytic)
- SPTA1 (spectrin alpha, erythrocytic 1)
- ANK1 (ankyrin 1)
